miR-490-3p
Mus musculus, TargetScan Mouse

Method: predicted from conserved seed matches in 3' UTRs; 8mer sites are usually the strongest, then 7mer-m8 and 7mer-A1

Predicted targets whose best site is 7mer-1a (50):
Acer3, Akirin2, Ap1s1, Arfgef1, Atp1b1, Bach2, Cacna1h, Cdc73, Cic, Cldn10, Colec10, Cops7b, Dctn4, Dmrt3, Dr1, Dyrk2, Ei24, Fam135b, Greb1l, Hipk2, Hnrnpa1, Hnrnpa2b1, Hnrnpa3, Hoxa10, Itga4,
Kdm7a, Man2a1, Meis2, Mob1b, Ndufaf7, Pgbd5, Ppp1cc, Prelid3b, Ptpn12, Rab14, Rfx7, Rmnd5a, Rnps1, Rsbn1l, Slain2, Snrpd3, Sp5, Stag2, Strbp, Stt3a, Tmem170b, Trip12, Ulk4, Wwc2, Ywhae

Predicted targets whose best site is 7mer-m8 (87):
- AB041806 (hypothetical protein, MNCb-2457)
- Abcc4 (ATP-binding cassette, sub-family C member 4)
- Adipor2 (adiponectin receptor 2)
- Adrb2 (adrenergic receptor, beta 2)
- Ak4 (adenylate kinase 4)
- Ankrd52 (ankyrin repeat domain 52)
- Arhgap33 (Rho GTPase activating protein 33)
- Avl9 (AVL9 cell migration associated)
- B3gat2 (beta-1,3-glucuronyltransferase 2)
- Bpnt2 (3'(2'), 5'-bisphosphate nucleotidase 2)
- Btaf1 (B-TFIID TATA-box binding protein associated factor 1)
- C8b (complement component 8, beta polypeptide)
- Cd63 (CD63 antigen)
- Cluh (clustered mitochondria homolog)
- Cpd (carboxypeptidase D)
- Csf1 (colony stimulating factor 1 (macrophage))
- Ddx17 (DEAD box helicase 17)
- Eda (ectodysplasin-A)
- Eif2ak1 (eukaryotic translation initiation factor 2 alpha kinase 1)
- Erc2 (ELKS/RAB6-interacting/CAST family member 2)
- Fam219a (family with sequence similarity 219, member A)
- Fam76a (family with sequence similarity 76, member A)
- Fbxl14 (F-box and leucine-rich repeat protein 14)
- Fkbp4 (FK506 binding protein 4)
- Foxp3 (forkhead box P3)
- Frmd6 (FERM domain containing 6)
- Gal3st3 (galactose-3-O-sulfotransferase 3)
- Ggt7 (gamma-glutamyltransferase 7)
- Gmfg (glia maturation factor, gamma)
- Hapstr1 (HUWE1 associated protein modifying stress responses)
- Hic2 (hypermethylated in cancer 2)
- Hmga2 (high mobility group AT-hook 2)
- Itga9 (integrin alpha 9)
- Jade1 (jade family PHD finger 1)
- Kpnb1 (karyopherin subunit beta 1)
- Mctp1 (multiple C2 domains, transmembrane 1)
- Mef2d (myocyte enhancer factor 2D)
- Miga2 (mitoguardin 2)
- Mkln1 (muskelin 1, intracellular mediator containing kelch motifs)
- Msi1 (musashi RNA-binding protein 1)
- Npm1 (nucleophosmin 1)
- Nrip3 (nuclear receptor interacting protein 3)
- Nsun4 (NOL1/NOP2/Sun domain family, member 4)
- Nucks1 (nuclear casein kinase and cyclin-dependent kinase substrate 1)
- Nufip2 (nuclear FMR1 interacting protein 2)
- Olfml1 (olfactomedin-like 1)
- Pappa (pregnancy-associated plasma protein A)
- Paxip1 (PAX interacting (with transcription-activation domain) protein 1)
- Pcbp1 (poly(rC) binding protein 1)
- Pcbp2 (poly(rC) binding protein 2)
- Plekhf2 (pleckstrin homology and FYVE domain containing 2)
- Plekho1 (pleckstrin homology domain containing O1)
- Ppp1r15b (protein phosphatase 1, regulatory subunit 15B)
- Ppp1r18 (protein phosphatase 1, regulatory subunit 18)
- Ppp6r3 (protein phosphatase 6, regulatory subunit 3)
- Ppt2 (palmitoyl-protein thioesterase 2)
- Psmd11 (proteasome (prosome, macropain) 26S subunit, non-ATPase, 11)
- Ptgr3 (prostaglandin reductase 3)
- Ptpn14 (protein tyrosine phosphatase, non-receptor type 14)
- Rasal2 (RAS protein activator like 2)
- Rrm2b (ribonucleotide reductase M2 B (TP53 inducible))
- Rxrb (retinoid X receptor beta)
- Scn4b (sodium channel, type IV, beta)
- Scrt2 (scratch family zinc finger 2)
- Shank2 (SH3 and multiple ankyrin repeat domains 2)
- Slc39a14 (solute carrier family 39 (zinc transporter), member 14)
- Slc6a6 (solute carrier family 6 (neurotransmitter transporter, taurine), member 6)
- Smap1 (small ArfGAP 1)
- Smarcd1 (SWI/SNF related BAF chromatin remodeling complex subunit D1)
- Sorl1 (sortilin-related receptor, LDLR class A repeats-containing)
- Spats2l (spermatogenesis associated, serine-rich 2-like)
- Spocd1 (SPOC domain containing 1)
- Tet3 (tet methylcytosine dioxygenase 3)
- Tgfbr1 (transforming growth factor, beta receptor I)
- Tmed2 (transmembrane p24 trafficking protein 2)
- Tmppe (transmembrane protein with metallophosphoesterase domain)
- Tnks2 (tankyrase, TRF1-interacting ankyrin-related ADP-ribose polymerase 2)
- Tnpo2 (transportin 2 (importin 3, karyopherin beta 2b))
- Tomt (transmembrane O-methyltransferase)
- Txlnb (taxilin beta)
- U2af1 (U2 small nuclear ribonucleoprotein auxiliary factor (U2AF) 1)
- Usp37 (ubiquitin specific peptidase 37)
- Ypel2 (yippee like 2)
- Zc3h10 (zinc finger CCCH type containing 10)
- Zfhx3 (zinc finger homeobox 3)
- Zfp395 (zinc finger protein 395)
- Zfp397 (zinc finger protein 397)

Predicted targets whose best site is 8mer (64):
Ahctf1 Amd1 Amd2 Arhgap32 Asf1a Btbd16 Calcrl Camk2n1 Camta1 Cdk5rap3 Clasp1 Crybg3 Cttnbp2nl Dlst Ebf2 Efna3 Emsy Etf1 Fam91a1 Fbxl19 Fbxo45 Fzd4 Hoxc4 Hspa12a Htr2c
Insr Kcnb2 Kcnc3 Kmt2c Kpna4 Lratd1 Lsm6 Mdga2 Neurog2 Nop10 Nrip1 Nrxn1 Papola Paqr8 Pcdh17 Pdp2 Pou3f2 Ppme1 Ppp1r2 Ppp4r2 Ppp6c Ptprt Qtman Rbm12 Rbm14
Rims4 Rnf115 Rps12 Sdhc Setbp1 Slc35a4 Slc5a3 Slc6a7 Srgap1 Timp4 Tmod2 Usp53 Zdhhc18 Zfp830
